Relations of Homo sapiens NXPE2 in curated interaction databases, through Pathway Commons

NXPE2 interacts with ARL8B (BioGRID) [PMID 33961781]; DLG1 (IntAct) [PMID 24550280]; ERBIN (IntAct) [PMID 24550280]; HELLS (BioGRID) [PMID 33961781]; LMF1 (BioGRID) [PMID 33961781]; MAVS (BioGRID) [PMID 33961781]; PGAP1 (BioGRID) [PMID 33961781]; PLSCR3 (IntAct/BioGRID) [PMID 32296183]; PRXL2A (BioGRID) [PMID 33961781]; SCRIB (IntAct) [PMID 24550280]; TCF4 (IntAct/BioGRID) [PMID 32296183].